Relations of Homo sapiens CLDND1 in MSigDB transcription factor motif sets, through Pathway Commons

CLDND1 has its expression controlled by ATP12A; ESRRA; RUNX1; SP1; TCF3.